Compounds and their targets, DGIdb
Organism: Homo sapiens

CD19CAT-41BBZ CAR T-cells: CD19 (TTD)
Autologous CD19-targeting CAR T cells: CD19 (TTD)
EGFRt/19-28z/4-1BBL CAR T cells: CD19 (TTD)
CD19 CART: CD19 (TTD)
UCART019: CD19 (TTD)
CD19 CAR T: CD19 (TTD)
CART 19: CD19 (TTD)
CD19-TARGETED CAR T2 CELLS: CD19 (TTD)
VADACABTAGENE LERALEUCEL: CD19 (TTD)
AUTOLOGOUS ANTI-CD19 CHIMERIC ANTIGEN RECEPTOR T-CELLS SJCAR19: CD19 (TTD)
Dual Specificity CD19 and CD22 CAR-T Cell: CD19 (TTD); CD22 (TTD)
DEGLYCOSYLATED RICIN A CHAIN-CONJUGATED ANTI-CD19/ANTI-CD22 IMMUNOTOXINS: CD19 (TTD); CD22 (TTD)
AUTO3: CD19 (TTD); CD22 (TTD)
CD19-CAR and CD28-CAR T Cells: CD19 (TTD); CD28 (TTD)
4SCAR19 and 4SCAR38: CD19 (TTD); CD38 (TTD)
AFM-11: CD19 (TTD); CD3G (TTD)
4SCAR19 and 4SCAR70: CD19 (TTD); CD70 (TTD)
Xmab 5871: CD19 (TTD); FCGR2B (TTD)
4SCAR19 and 4SCAR123: CD19 (TTD); IL3RA (TTD)
Anti-CD19 and Anti-CD20 CAR-T Cells: CD19 (TTD); MS4A1 (TTD)
Anti-CD19 anti-CD20 Bispecific CAR-T: CD19 (TTD); MS4A1 (TTD)
4SCAR19 and 4SCAR20: CD19 (TTD); MS4A1 (TTD)
Anti-CD19/20-CAR vector-transduced T cells: CD19 (TTD); MS4A1 (TTD)
CAR-20/19-T Cells: CD19 (TTD); MS4A1 (TTD)
CD19 and CD20 CAR-T Cells: CD19 (TTD); MS4A1 (TTD)
CART-meso-19 T cells: CD19 (TTD); MSLN (TTD)
CARTmeso/19: CD19 (TTD); MSLN (TTD)
4SCAR19 and 4SCAR30: CD19 (TTD); TNFRSF8 (TTD)
LONCASTUXIMAB TESIRINE: CD19 (antibody, binder; ChEMBL, GuideToPharmacology)
INEBILIZUMAB: CD19 (antibody; GuideToPharmacology)
TISAGENLECLEUCEL: CD19 (binder; CIViC, ChEMBL, TTD); MS4A1 (TTD)
ONCOLYSIN B: CD19 (binder; ChEMBL)
AMG-729: CD19 (binder; ChEMBL)
BREXUCABTAGENE AUTOLEUCEL: CD19 (binder; ChEMBL)
TAPLITUMOMAB PAPTOX: CD19 (binder; ChEMBL)
DENINTUZUMAB: CD19 (binder; ChEMBL)
DENINTUZUMAB MAFODOTIN: CD19 (binder; ChEMBL, TTD)
LISOCABTAGENE MARALEUCEL: CD19 (binder; ChEMBL, TTD)
AXICABTAGENE CILOLEUCEL: CD19 (binder; ChEMBL, TTD)
COLTUXIMAB RAVTANSINE: CD19 (binder; ChEMBL, TTD, TdgClinicalTrial)
